Curated Gene Ontology annotations of one organism
Evidence codes: ISS sequence or structural similarity

alcohol dehydrogenase (NAD+) activity (molecular function, GO:0004022)
- Adh (Alcohol dehydrogenase): enables, ISS

Organism: Drosophila affinidisjuncta
